# N-acetyllactosaminide beta-1,3-N-acetylglucosaminyltransferase activity

Organism: Gallus gallus
Source: Gene Ontology annotations
Aspect: molecular function
Evidence codes: IEA electronic annotation

Catalysis of the reaction: a beta-D-galactosyl-(1->4)-N-acetyl-beta-D-glucosaminyl derivative + UDP-N-acetyl-alpha-D-glucosamine = an N-acetyl-beta-D-glucosaminyl-(1->3)-beta-D-galactosyl-(1->4)-N-acetyl-beta-D-glucosaminyl derivative + H+ + UDP.

Genes annotated directly (3):
- B3GNT2 (UDP-GlcNAc:betaGal beta-1,3-N-acetylglucosaminyltransferase 2): enables, IEA
- B3GNT3 (UDP-GlcNAc:betaGal beta-1,3-N-acetylglucosaminyltransferase 3): enables, IEA
- B3GNT7 (UDP-GlcNAc:betaGal beta-1,3-N-acetylglucosaminyltransferase 7): enables, IEA

Identifier: GO:0008532
Parent terms: is a acetylglucosaminyltransferase activity
